Gene group: Shieldin complex (SHLD)
Species: Homo sapiens
Database: HGNC gene groups
Description: References: PMID:29656893, PMID:30022119, PMID:30022158, PMID:30022168, PMID:30046110.
Identifier: HGNC group 1656

Members (3):
- SHLD3 (shieldin complex subunit 3)
- SHLD2 (shieldin complex subunit 2)
- SHLD1 (shieldin complex subunit 1)
